# arachidonate monooxygenase activity

Organism: Danio rerio
Source: Gene Ontology annotations
Aspect: molecular function
Evidence codes: IDA direct assay

Catalysis of the incorporation of one atom from molecular oxygen into arachidonic acid and the reduction of the other atom of oxygen to water.

Genes annotated directly (1):
- alox5a (arachidonate 5-lipoxygenase a): enables, IDA PMID:25025884

Identifier: GO:0008391
Synonyms: arachidonic acid monooxygenase activity
Parent terms: is a monooxygenase activity; is a oxidoreductase activity, acting on paired donors, with incorporation or reduction of molecular oxygen
